Organism: Homo sapiens
Source: Enrichr library Rare Diseases AutoRIF Gene Lists
Set type: genes associated with a disease
Resource: https://amp.pharm.mssm.edu/geneshot/

Genes (164):
EMX2, ERBB2, KIT, LAMP1, AMH, SNRPF, STH, PDGFRB, ISL1, BRCA1, GP6, POU5F1, CALB2, MYBL1, KRT7, TGFB1, PIK3CA, PGR, OVGP1, ALPI, MAGEA3, ALB, BAD, THEMIS, CD34,
REN, IGFBP2, DCT, FLI1, MSLN, MTOR, PPCS, CDKN2A, KITLG, PAX2, EGF, PROM1, ACTA2, CTNNB1, GPI, EGFR, PTS, VIM, MAGEC1, MKI67, BRAF, NTN4, ARC, HGS, MEST,
ZEB2, MYC, MOK, TP53, MLH1, MITF, CCNB2, ALK, CD99, POLE, TTF1, IGFBP5, FOS, PIP, ZEB1, NANOG, WNT4, GFAP, GHRH, TOP2A, HP, FGFR2, CTAG1B, MSH6, IDS,
S100A4, CDX2, STRAP, CLU, EEA1, MYCN, AFP, MSN, STS, EPCAM, MAK, MUC6, NAPSA, RYK, TCF3, EFS, PDGFB, NODAL, FHIT, FAS, ATRX, HRAS, TERT, CD55, SCT,
BAX, EWSR1, GAN, MUC16, HPR, NKX2-1, IDE, CYP19A1, BARD1, GAL, MYOD1, MAGEA4, PTEN, IGF2, PCNA, WT1, BCL2L1, BCR, DICER1, POR, FOLR1, KY, DROSHA, CEACAM5, PTGS1,
SALL4, AIDA, CD44, CAPN6, CD46, P2RX7, APC, SOX2, BMI1, SATB2, NUCLEOLIN, ARID1A, ELAPOR1, SRI, CD59, TTPA, ASTL, PTGS2, MSH2, BRCA2, FES, TRPM2, RCVRN, SNRPN, PGP,
LIPA, GP5, MDM2, TG, PAX8, CRP, RASSF1, WRN, KRT20, KRAS, C3, C2, CKAP4, BCL2

Gene set: Malignant mixed Mullerian tumor
